Organism: Homo sapiens
Source: ChEA3 tissue library, other lower GI
Content: genes co-expressed with the factor in samples of this tissue

Co-expressed genes (300):
ERBB2, TACC2, ERBB3, FGFR3, TFEB, ARID3A, PTPRF, ARHGEF10L, EVPL, CALM3, FOXP4, PRXL2B, SLC5A6, CEBPA, CHST13, FURIN, HPN, C2orf72, VSTM2B, FN3K, CELF3, MAPK13, LRP5, PLEKHA6, GATA6,
B3GNT3, NEURL1, CD68, RXRA, NEU1, MYH14, CTSA, PLAGL2, FGFR4, PHRF1, HNF4A, SRC, IL22RA1, THRA, CRYBA2, ST14, HADH, P2RX1, IGSF9, PADI2, ISX, RAB11FIP3, ABR, PKLR, AC007325.2,
CNNM4, INSM1, NKX2-3, ADGRG1, FOXA1, SLC39A5, SLC12A7, F7, MAMDC4, MYO7A, JUP, CACNA2D2, NHSL3, FOXF2, NCAM1, ACVR1B, HNF1A, OSBP2, PTK2B, PARP1P1, CHGA, MAPKAPK3, IGSF3, TSPAN18, ALDH1B1,
ALDH18A1, ARHGEF5, TMEM164, GTPBP1, CDX2, GPR142, FMO1, SPINT1, RRBP1, RNF224, RAP1GAP, LAMB3, C1QL2, DAB2IP, IGF2BP2, TMBIM1, MNX1, IGF2BP1, PRSS8, XPNPEP2, PHETA1, CDHR5, PPP1R1A, ARHGEF18, RP1-161N10.1,
STARD10, UPF1, TRIP10, PGPEP1, MMP15, CAMSAP3, FEV, PVR, MINK1, ST6GAL1, RFLNA, HMX3, COL2A1, GPR119, SIPA1L3, PKDCC, SLC7A7, ACSS1, AKAP1, TMEM45B, CABIN1, PLEKHG6, POFUT1, CLUH, GFRA3,
RAB3D, CLIC1, CYP2W1, USH1C, CORO7, FCSK, BAHCC1, DDR1, SUPT6H, NDRG1, ACO2, MUC17, AC009014.3, PITX2, GNA11, ABCC6, NOL4L, EPN1, NEUROD1, CLDN2, SLC9A3, NYNRIN, PFKL, EPPK1, ZFPM1,
MYOM3, AMN, LGMN, HIC2, GTF2IRD1, ACTL6B, CORO2A, GCG, SLC44A4, AGT, MELTF, TTYH2, IGSF9B, GATA5, INAVA, UCN3, PRODH, ALDH1L1, F11R, TNRC18, C1orf116, FCGRT, UNC5CL, MYO7B, SLC38A10,
CTNNA1, GPR148, SCGN, MUC13, OGDH, AMDHD2, GYG2, ATG2A, NECTIN1, AXIN1, FLNB, FLII, LGALS2, RAPGEF1, LRP10, FBXO2, AGRN, IL40, KIF1C, BAG6, RENBP, THRB, VSTM2L, NHERF1, CIB2,
CMIP, GRIK4, PRRC2B, KRT8, PIGZ, HIF3A, PWWP2B, WNK2, PAX4, MKNK2, LAD1, CGN, NOP53, PAK4, MAP3K11, RETREG2, CTDSP1, PYY, PPP2R5D, CIC, ADGRB2, EHD1, PRDM16, C19orf84, TLE3,
QARS, RAB29, TCF21, GUCD1, NUCB1, TMEM250, BTBD17, SERPINA1, KANK4, REG4, MAB21L2, UPK3A, HDAC5, NEDD4L, RAVER1, ANKRD63, HEPACAM2, MYRF, VIL1, LTBP4, DCAF11, FUT2, ITM2C, ESPN, C3orf22,
DUSP26, CDK18, CPXM2, TJP2, EPHX2, KLHDC3, SNRNP200, COLEC12, HEPH, FOXO6, WWP2, LLGL2, TUBA1A, ATP6V0A1, KIF1A, NEO1, SF3A1, JPH2, NEUROG3, MST1, ZNF687, TMT1B, AGMAT, DOK4, PPIAP22,
DTX4, TPRG1L, ASL, MARK2, DIAPH1, MLXIP, EPHB2, TBC1D1, NELL1, SFXN3, CASR, GDNF, NGFR, KIAA2013, ARHGAP27, EGF, HMX2, GRN, KHSRP, SHB, GPC3, EFNA2, TNFRSF14, IGSF8, CAMKV

Transcription factor: ZNF395 (zinc finger protein 395)
